Organism: Mus musculus
Source: miEAA, miRPathDB GO Biological process mature

microRNAs (10):
mmu-miR-151-3p, mmu-miR-186-5p, mmu-miR-1905, mmu-miR-1a-3p, mmu-miR-206-3p, mmu-miR-3073a-3p, mmu-miR-378b, mmu-miR-466b-5p, mmu-miR-466c-5p, mmu-miR-466o-5p

microRNA set: regulation of intracellular signal transduction
